Organism: Homo sapiens
Source: Harmonizome dataset GeneRIF Biological Term Annotations
Set type: biological term
Association: gene-biological term associations from literature-supported statements describing functions of genes
Measurement: association by literature curation

Genes (17):
NOS3, ADIPOQ, HK1, ANG, PON1, AIF1, VCAM1, SLC47A1, CD59, ICAM1, ABCA1, INSR, PLA1A, SLC22A1, SCARB1, SERPINE1, HBA1

Gene set: a1c
